microRNA set: GAGGGUU
Species: Mus musculus
Database: miEAA, miRBase Seed family mature

microRNAs (1):
mmu-miR-7017-5p
